vascular disease
Homo sapiens, Harmonizome dataset GAD Gene-Disease Associations

A cardiovascular system disease that primarily affects the blood vessels which includes the arteries, veins and capillaries that carry blood to and from the heart. (Human Disease Ontology, DOID_178)

Set type: disease
Association: gene-disease associations curated from genetic association studies
Measurement: genetic association by data aggregation from genome-wide association and other genetic association studies

Genes (10):
ACE, CPS1, F13A1, F2, F5, ITGA2, MPO, NOS3, PON1, TCN2
